Organism: Homo sapiens
Source: Harmonizome dataset COMPARTMENTS Text-mining Protein Localization Evidence Scores
Set type: cellular component
Association: protein-cellular component associations from automated text-mining of biomedical literature
Measurement: association by text-mining

Genes (15):
- ATAD5 (ATPase family AAA domain containing 5)
- RFC2 (replication factor C subunit 2)
- RFC5 (replication factor C subunit 5)
- RFC1 (replication factor C subunit 1)
- ESCO1 (establishment of sister chromatid cohesion N-acetyltransferase 1)
- RFC3 (replication factor C subunit 3)
- RFC4 (replication factor C subunit 4)
- DSCC1 (DNA replication and sister chromatid cohesion 1)
- NIPBL (NIPBL cohesin loading factor)
- RAD21 (RAD21 cohesin complex component)
- WDHD1 (WD repeat and HMG-box DNA binding protein 1)
- WAPL (WAPL cohesin release factor)
- MUS81 (MUS81 structure-specific endonuclease subunit)
- RAD52 (RAD52 DNA repair protein)
- PCNA (proliferating cell nuclear antigen)

Gene set: elg1 rfc-like complex
A pentameric complex related to replication factor C, which loads the DNA polymerase processivity factor proliferating cell nuclear antigen (PCNA) onto DNA and has roles in telomere length regulation and other aspects of genome stability. In Saccharomyces the subunits are known as Elg1p, Rfc2p, Rfc3p, Rfc4p, and Rfc5p. (Gene Ontology, GO_0031391)
